Gene list: MAP3K7
Species: Homo sapiens
Database: Harmonizome dataset Hub Proteins Protein-Protein Interactions
Description: mitogen-activated protein kinase kinase kinase 7. The protein encoded by this gene is a member of the serine/threonine protein kinase family. This kinase mediates the signaling transduction induced by TGF beta and morphogenetic protein (BMP), and controls a variety of cell functions including transcription regulation and apoptosis. In response to IL-1, this protein forms a kinase complex including TRAF6, MAP3K7P1/TAB1 and MAP3K7P2/TAB2; this complex is required for the activation of nuclear factor kappa B. This kinase can also activate MAPK8/JNK, MAP2K4/MKK4, and thus plays a role in the cell response to environmental stresses. Four alternatively spliced transcript variants encoding distinct isoforms have been reported. [provided by RefSeq, Jul 2008] (NCBI Entrez Gene Database, 6885)
Link: http://www.ncbi.nlm.nih.gov/gene/6885
Set type: hub protein
Association: protein-hub protein associations from aggregated protein-protein interaction data
Measurement: association by data aggregation

Genes (161):
CARD11, TUBA4A, PTPN6, MAP2K7, CDC37, H4C9, TAB2, HSPA9, MAPK14, H4C13, HSP90AB1, PTPN3, KSR1, HGS, E2F4, CLTC, FLNA, TNF, RUVBL2, SMAD5, SOCS3, H4C11, SMAD7, TRAF3IP2, RPLP0,
H4C5, TIRAP, H4C16, MAP2K3, PELI2, PRKAA2, H4C14, RELA, BCL10, SMAD6, SMAD4, IL17RA, TGFBR2, MAP4K1, MAPKBP1, DAZAP2, MAP2K4, ERLIN1, BIRC3, HSPA5, SMAD1, EEF1A1, ENO1, MAVS, TAOK1,
XIAP, JAZF1, RIPK2, TUBB4A, RUVBL1, RBCK1, NAIP, H4C3, H4C2, MAP3K5, HSPA1B, NLK, HDAC4, TRAF6, HSPA8, CNTN2, ELP1, IKBKG, NUDT21, CALM2, FKBP5, COL11A2, PEBP1, YWHAE, IRAK1,
MAP3K7, CALM1, IKBKB, DYNC2I2, SMAD2, TAOK2, MAP2K6, MYD88, PPP6C, FBXW5, PPM1B, H4C1, RPS3, NOD2, MAP3K14, RPLP0P6, STRADB, HSP90AA1, CALM3, HSPA1L, ACTG1, TUBB2A, TAB1, TUBB2B, SMAD3,
GPR25, MAPK8, TLR3, IL17RD, CAMK2A, EPRS1, HSPA1A, SKIL, PRKCQ, CHUK, FOS, MAP3K3, CAD, CYLD, TGFBR1, TIPRL, H4C12, H4C6, TRAF2, TUBA3D, SMURF1, ROR2, H4C15, ARRB2, EIF2AK2,
HDAC5, RPS27A, IARS1, PPM1L, SLC9A1, DNAJA1, UBE2N, MALT1, DARS1, TUBB, MAPK8IP1, COPS5, MAP4K4, SIVA1, H4C4, HIPK2, UBB, TUBA3C, TLR4, TNFRSF1A, STAT3, TRAF5, PELI1, DDX5, NRIP1,
TNFRSF11A, RIPK1, ACTB, VRK2, HDAC7, HRAS, PELI3, PRKG1, TAB3, H4C8, BIRC2
